# dilated cardiomyopathy 1S

Organism: Rattus norvegicus
Source: Rat Genome Database disease ontology annotations
Evidence codes: ISO sequence orthology

A dilated cardiomyopathy that has material basis in mutation in the MYH7 gene on chromosome 14q12.

Genes annotated directly (10):
- Rbm20 (RNA binding motif protein 20): ISO from ClinVar PMID:19712804
- Myh7 (myosin heavy chain 7): ISO from CTD; ISO from OMIM; ISO from ClinVar PMID:10563488
- Vcl (vinculin): ISO from ClinVar PMID:24033266
- Tnnt2 (troponin T2, cardiac type): ISO from ClinVar
- Dsp (desmoplakin): ISO from ClinVar
- Pkp2 (plakophilin 2): ISO from ClinVar PMID:25741868
- Ttn (titin): ISO from ClinVar
- Tnnc1 (troponin C1, slow skeletal and cardiac type): ISO from ClinVar PMID:25741868
- Des (desmin): ISO from ClinVar PMID:29253866
- Dsc2 (desmocollin 2): ISO from ClinVar PMID:25741868

Identifier: DOID:0110454
Synonyms: CMD1S
Parent terms: is a autosomal dominant disease; is a left ventricular noncompaction; is a dilated cardiomyopathy
